GO term: connective tissue replacement involved in inflammatory response wound healing
Species: Sus scrofa
Database: Gene Ontology annotations
Description: The series of events leading to growth of connective tissue when loss of tissues that are incapable of regeneration occurs, or when fibrinous exudate cannot be adequately cleared, as part of an inflammatory response.
Identifier: GO:0002248
Parent terms: is a connective tissue replacement; part of wound healing involved in inflammatory response
Aspect: biological process
Evidence codes: IEA electronic annotation; ISS sequence or structural similarity

Genes annotated directly (2):
- F2R (coagulation factor II thrombin receptor): involved in, ISS; IEA
- HIF1A (hypoxia inducible factor 1 subunit alpha): involved in, IEA
